# positive regulation of lymphoid progenitor cell differentiation (GO:1905458)

Organism: Homo sapiens
Source: miEAA, GO Annotations indirect mature

microRNAs (1):
- hsa-miR-26b-5p
